GO term: cilium movement involved in cell motility
Species: Macaca mulatta
Database: Gene Ontology annotations
Description: Movement of cilia mediated by motor proteins that contributes to the movement of a cell.
Identifier: GO:0060294
Parent terms: is a cilium movement; part of cilium-dependent cell motility
Child terms with annotated genes: flagellated sperm motility (121)
Aspect: biological process
Evidence codes: IBA biological aspect of ancestor; IEA electronic annotation

Genes annotated directly (1):
- TEKT3 (tektin 3): involved in, IEA; IBA

Genes annotated directly: involved in, IBA (11):
A0A5F8AR36 DNAH2 DNAH3 DNAH5 DNAH6 DNAH7 DNAH8 DNAH9 DNAI3 DNHD1 DYNC2H1

Genes annotated directly: involved in, IBA; IEA (4):
TEKT1, TEKT5, TEKT2, TEKT4

Genes annotated directly: involved in, IEA (5):
- CFAP46 (cilia and flagella associated protein 46)
- CFAP54 (cilia and flagella associated protein 54)
- DRC4 (dynein regulatory complex subunit 4)
- RSPH4A (radial spoke head component 4A)
- RSPH6A (radial spoke head 6 homolog A)

Further genes annotated to more specific terms (110):
ADCY3, AKAP3, AKAP4, ARMC12, ARMC2, ATP1A4, ATP2B4, BBOF1, CABS1, CATSPER1, CATSPER2, CATSPER3, CATSPER4, CATSPERE, CATSPERZ, CCDC146, CCDC181, CEP131, CEP78, CFAP107, CFAP157, CFAP161, CFAP20, CFAP206, CFAP210,
CFAP276, CFAP43, CFAP44, CFAP45, CFAP47, CFAP52, CFAP58, CFAP61, CFAP65, CFAP68, CFAP77, CFAP90, CFAP95, CFAP97D1, CIMAP1A, CIMAP1B, CIMIP2A, CIMIP2C, DDX4, DNAAF11, DNAAF6, DNAH1, DNALI1, DRC5, DRC7,
DRC9, DUSP21, DZIP1, EFCAB6, EFCAB9, EFHB, EFHC2, ENKUR, GK2, HOATZ, ING2, IQUB, LRRC23, LRRC46, LZTFL1, MEIG1, MNS1, NME7, NME8, PFN4, PIERCE1, PIERCE2, QRICH2, RIBC1, RIBC2,
ROPN1, ROPN1B, ROPN1L, SEPTIN12, SLC22A16, SLC9B2, SORD, SPACA9, SPAG8, SPEF2, SPEM1, SPMIP10, SPMIP11, SPMIP6, SPMIP8, SPMIP9, STPG3, TBC1D21, TEKTIP1, TMEM232, TNP1, TPGS1, TSSK4, TSSK6, TTC12,
TTC21A, TTLL1, TTLL3, TTLL5, TTLL8, TUBA4A, TXNDC2, VDAC3, YIF1B, ZMYND12
